Darier disease
Homo sapiens, Enrichr library Rare Diseases GeneRIF ARCHS4 Predictions

Set type: genes associated with a disease
Resource: https://www.ncbi.nlm.nih.gov/gene/about-generif

Genes (200):
AFF4 GJB3 NDRG1 ZFP91 ABCA12 DSG3 ATRN HECTD1 IVL MYO1E VPS13D CAPNS2 NDST1 HUWE1 ALOX12B ITPR3 LCE1A DSC2 FLNA NEK7 TP63 CTNND1 LCE2B ARHGEF12 TRIO
TRAPPC10 CALML5 KDM5C MMP14 SDC1 UBE3C DST AMOTL1 KIF1C EPG5 ASPRV1 LAMP1 LGALS7B KIF13A FOSL2 CNOT12 JUP LMO7 RNF169 RALGAPB FAT2 CWH43 KRT16 OGDH GANAB
DSC1 SEC61A1 LCE6A TMEM131 NOTCH2 MINK1 STRN GPR107 KLK7 LAMC1 AC013461.1 PLA2G4F UBR4 LCE2C HTT DMKN ABCC1 MYOF KPRP CLDN1 ARFGEF2 FLII PPL PERP ANKRD52
NECTIN1 SETD7 SPRR1B EVC ESYT2 KRT14 ADGRF4 PTPN11 ITGB1 CAST NOP9 SLC7A1 HDLBP DSP FLG2 SPRR2G ACTN4 SVIL ADAM9 SH3RF2 SLK OSMR SBSN SFN CTNNA1
WFDC5 SACK1G DSG1 PPARD AHNAK2 DYNC1H1 IRF6 ATP11B ECPAS CLCA2 COL17A1 MED13 NFIX SACK1B ZDHHC5 SUPT6H NFE2L1 PKP1 TRIP12 SERPINB12 SH3PXD2A BTBD1 SERPINB13 TMEM63B TGM1
SEC16A MPRIP MFN2 CASP14 EIF4G1 GBF1 MYO1C ATP2B4 CDSN SASH1 SLC38A2 RIC1 LCE1F S100A7 SNX33 WNK1 CERS3 SLC20A2 MYO18A IL36RN BLTP2 PTPRK PALM2AKAP2 FYCO1 NIBAN2
DSC3 LORICRIN KRT1 LYPD3 SLC12A4 PGLYRP4 GRHL3 KRT6B PKP3 LAMB2 TRRAP TPM4 CLIP1 UGGT1 LCE2D TIMP2 FAM120A IFFO2 PGLYRP3 TLN1 H6PD ANO6 MACF1 GPC1 FHIP1A
IGF2R TRIM29 LGALS7 ARHGAP35 SERPINB5 ZNF750 RAD23B KRTDAP AHNAK TEAD1 KIRREL1 LCE1C MAP4 CDC42BPB GJB6 ATP13A3 MYH9 HR ALOXE3 CLIC4 KRT6A ARHGEF11 KPLCE KRT6C FRMD6
